Set: filamin binding
Species: Homo sapiens
Database: Harmonizome dataset GO Molecular Function Annotations 2015
Description: Interacting selectively and non-covalently with a filamin, any member of a family of high molecular mass cytoskeletal proteins that crosslink actin filaments to form networks and stress fibers. Filamins contain an amino-terminal alpha-actinin-like actin binding domain, which is followed by a rod-domain composed of 4 to 24 100-residue repetitive segments including a carboxy-terminal dimerization domain. (Gene Ontology, GO_0031005)
Link: http://amigo.geneontology.org/amigo/term/GO:0031005
Set type: molecular function

Genes (8):
- NEBL (nebulette)
- TMEM67 (transmembrane protein 67)
- OPRM1 (opioid receptor mu 1)
- MICALL2 (MICAL like 2)
- HSPB7 (heat shock protein family B (small) member 7)
- FBLIM1 (filamin binding LIM protein 1)
- RFLNB (refilin B)
- PDLIM2 (PDZ and LIM domain 2)
